Transcription factor: ZNF790 (zinc finger protein 790)
Species: Homo sapiens
Database: ChEA3 tissue library, innate immunity
Content: genes co-expressed with the factor in samples of this tissue

Co-expressed genes (300):
ZNF611, ZNF594, TYW1, SMIM8, ESAM, MTF2, CTD-2542C24.2, ZNF221, DMBX1, PRORSD1P, RP11-111H13.1, TMEM156, ZNF460, ZNF101, SLC35D4, ZNF544, ART4, CBR4, ART3, NUP43, RP11-347J14.4, ZNF776, ZNF766, ZNF225, UTP6,
ZNF780B, RP11-364B6.2, BCL2L15, NFX1, SDR42E1, RP11-346I3.2, ZNF587B, OR11A1, DNAAF10, NME9, ORC2, UNC45B, FBXO27, PPP1R14D, MRPL42, FAM90A24, RNF43, CTD-2568A17.1, ZNF559, GTPBP10, RP11-175P19.2, ZNF227, XPNPEP3, MOV10L1, WFDC11,
ZFP82, CNOT2, GTPBP8, RBM41, UBE2Q2P1, ZNF253, PANO1, EPS15P1, EHMT1, POU6F2, TMC2, IL33R, AC003006.7, ZNF584, DR1, CEP164P1, CTD-2311M21.2, NANOG, ARMC8, ST13P5, PPHLN1, PRR23C, GPX2, BUB3, HMGB1P8,
DNAJC16, SLC23A3, TMEM213, FAM238B, ARHGAP42P4, RP11-50E11.2, USP29, CDKAL1, DYM, DBIL5P2, CEACAM22P, C6orf141, TADA2A, ZNF761, ZBTB35, VN1R2, SPDYE2B, SLC60A2, FDXACB1, GPALPP1, PABPC1P11, ITGA2B, RP11-464D20.2, ZMYM5, RPL36AP13,
TULP1, RP3-340H11.2, ZNF557, GVQW1, METTL15, SLC28A2, RP11-586D19.1, C8orf74, C5orf63, MTPAP, NAPG, SLC36A2, PTGES3L, ZNF430, RP13-585F24.1, RP11-1016B18.1, RGR, FAM50B, RP11-480N24.4, ANKFN1, RP11-151H2.3, RP11-677M14.6, ASB16, NMD3P1, SHLD2P2,
RPS3AP41, RPS26P56, SRMP2, ZNF518A, RPS6P7, RP11-834C11.7, INIP, ZNF551, TTC16, HMGB1P16, MBD3L3, MROH2B, RP11-73E6.2, RP11-432M8.18, DPH7, RP11-1060J15.3, CYP17A1, RPL32P26, EIF3EP2, IGSF1, HMGB1P7, ZNF14, OR11H12, RP11-142L1.3, RP11-69L16.5,
CH17-60O17.7, CCDC187, PCGF7P, UFL1, EEF1DP6, OR2AO1P, CTD-2643K12.1, FAM90A18, FAM90A19, FAM90A9, FAM90A16, RP11-1084A12.1, RP11-236P24.1, XBP1P1, GTF2IP7, ERCC4, MYO18B, MTRNR2L7, RPSAP18, USP33, PARN, TRAV29DV5, ZNF724, OR11H13P, INGX,
ZSCAN21, IGKV1-9, RPL17P33, AICDA, KCTD19, USP45, DBT, RPS11P6, OR2A7, LRRC34, UCP3, GLYATL2, RP11-77H9.1, FTLP15, CLEC3A, RPS6P16, SEC14L6, PIGFP2, DFFB, AGK, FBXW12, LRRC37A7P, MRLN, ZNF440, OTP,
SPDYE3, DPPA3, RAX2, MATN1, GFRAL, OGFOD1, TAMM41, DAO, RP11-383F6.1, MTND5P5, XRCC6P2, SPMIP5, MTRF1, RP11-253E3.1, DMAC2, DTWD2, ZNF286B, CFAP65, KCNJ12, TEX11, SNTN, KIAA2012, ZNF850, PLS1, GDF5,
SYPL2, RP11-766H1.1, AP3M1, STRIP1, RP11-472B18.1, ZSCAN9, POFUT3, RP11-767N6.2, OBSCN-AS1, METTL6, UGT2A1, NR1I3, TMEM191C, PUS7L, WDR93, RP11-624J6.2, GPHRA, C1orf167, TEX12, ZC3H12B, IGHV3-30, NUP42, RP5-1009N12.1, TREML2, FUT2BP,
ADIPOQ, ZNF562, UBE2V1P1, PIGX, BANK1, ABHD18, SOSTDC1, ZNF788P, COQ5, FAM9C, LYG2, PRICKLE3, PRSS40A, RASSF6, MRPS31, SPDYE10, RP11-564A8.4, KLF2P4, ZNF8, ZRSR2P1, CENPL, SLC14A1, DTWD1, CEP295, CNBD2,
ZNF701, ZNF383, ABHD10, RP11-95J11.1, PKD2L2, DND1P1, TRMT10B, NOS2P3, TRAPPC2, ZNF197, RP11-234A1.1, ZNF875, OCLN, PON3, DDX19B, SYCE2, LGSN, SHMT2, C17orf75, STEEP1, BMS1P17, GIGYF2, ZNF490, PEX11A, HMGN2P11
